Biliary hyperplasia
Homo sapiens, Human Phenotype Ontology gene annotations

Hyperplasia of the biliary tree, as manifested by increased size of bile ducts, dilated lumen, and histologically by an increased number of epithelial cells or hyperplasia.

Identifier: HP:0006560
Synonyms: Bile duct hyperplasia
Parent terms: is a Abnormal biliary tract morphology

Genes with this phenotype in their diseases (3):
- DZIP1L (DAZ interacting zinc finger protein 1 like): Autosomal recessive polycystic kidney disease (ORPHA:731, frequent)
- FOCAD (focadhesin): liver disease, severe congenital (OMIM:619991, 4/14)
- PKHD1 (PKHD1 ciliary IPT domain containing fibrocystin/polyductin): Autosomal recessive polycystic kidney disease (ORPHA:731, frequent)
